# Bcor (BCL6 interacting corepressor)

Organism: Mus musculus
Source: TransmiR v3, ChIP-seq

Level 1: binding at a predicted promoter (3):
- mmu-mir-101c
- mmu-mir-483
- mmu-mir-6236

Level 2: binding at a promoter supported by high-throughput data (2):
- mmu-mir-6997
- mmu-mir-7061
